interferons
Homo sapiens, Harmonizome dataset GeneRIF Biological Term Annotations

Set type: biological term
Association: gene-biological term associations from literature-supported statements describing functions of genes
Measurement: association by literature curation

Genes (43):
- BST2 (bone marrow stromal cell antigen 2)
- CGAS (cyclic GMP-AMP synthase)
- CH25H (cholesterol 25-hydroxylase)
- CXCL10 (C-X-C motif chemokine ligand 10)
- CXCL11 (C-X-C motif chemokine ligand 11)
- CXCL8 (C-X-C motif chemokine ligand 8)
- DICER1 (dicer 1, ribonuclease III)
- EIF2AK2 (eukaryotic translation initiation factor 2 alpha kinase 2)
- IFI27 (interferon alpha inducible protein 27)
- IFI6 (interferon alpha inducible protein 6)
- IFN1@ (interferon, type 1, cluster)
- IFNA1 (interferon alpha 1)
- IFNA2 (interferon alpha 2)
- IFNAR2 (interferon alpha and beta receptor subunit 2)
- IFNB1 (interferon beta 1)
- IFNG (interferon gamma)
- IFNL1 (interferon lambda 1)
- IFNL2 (interferon lambda 2)
- IFNL3 (interferon lambda 3)
- IFNW1 (interferon omega 1)
- IL10 (interleukin 10)
- IL24 (interleukin 24)
- IRF1 (interferon regulatory factor 1)
- KRAS (KRas proto-oncogene, GTPase)
- MAP3K1 (mitogen-activated protein kinase kinase kinase 1)
- MAVS (mitochondrial antiviral signaling protein)
- MIR221 (microRNA 221)
- MMP9 (matrix metallopeptidase 9)
- MX1 (MX dynamin like GTPase 1)
- NFKB1 (nuclear factor kappa B subunit 1)
- NR4A1 (nuclear receptor subfamily 4 group A member 1)
- PRKCD (protein kinase C delta)
- SOCS1 (suppressor of cytokine signaling 1)
- SOCS3 (suppressor of cytokine signaling 3)
- STAT1 (signal transducer and activator of transcription 1)
- STAT2 (signal transducer and activator of transcription 2)
- STAT3 (signal transducer and activator of transcription 3)
- STING1 (stimulator of interferon response cGAMP interactor 1)
- TNF (tumor necrosis factor)
- TNFSF10 (TNF superfamily member 10)
- TP53 (tumor protein p53)
- TRAF6 (TNF receptor associated factor 6)
- WDR5 (WD repeat domain 5)
